Organism: Rattus norvegicus
Source: miEAA, Cellular miRNAome Highly expressed mature

microRNAs (13):
rno-miR-126a-5p, rno-miR-21-5p, rno-miR-100-5p, rno-miR-92a-3p, rno-miR-222-3p, rno-let-7c-5p, rno-let-7f-5p, rno-miR-127-3p, rno-miR-10a-5p, rno-miR-22-3p, rno-miR-191a-5p, rno-miR-99b-5p, rno-miR-126a-3p

microRNA set: Highly expressed in Endothelial cell sinusoidal
